translation
Danio rerio, Gene Ontology annotations

The cellular metabolic process in which a protein is formed, using the sequence of a mature mRNA or circRNA molecule to specify the sequence of amino acids in a polypeptide chain. Translation is mediated by the ribosome, and begins with the formation of a ternary complex between aminoacylated initiator methionine tRNA, GTP, and initiation factor 2, which subsequently associates with the small subunit of the ribosome and an mRNA or circRNA. Translation ends with the release of a polypeptide chain from the ribosome.

Identifier: GO:0006412
Synonyms: protein translation
Parent terms: is a macromolecule biosynthetic process; is a protein metabolic process; part of protein biosynthetic process
Child terms with annotated genes: cytoplasmic translation (48); translational initiation (36); translational elongation (33); translational termination (5); tRNA aminoacylation for protein translation (29); mitochondrial translation (24); maintenance of translational fidelity (1)
Aspect: biological process
Evidence codes: IBA biological aspect of ancestor; IEA electronic annotation; IMP mutant phenotype; ISS sequence or structural similarity

Genes annotated directly (4):
- mrpl41 (mitochondrial ribosomal protein L41): involved in, ISS; IBA
- mrpl10 (mitochondrial ribosomal protein L10): involved in, ISS; IBA
- gars1 (glycyl-tRNA synthetase 1): acts upstream of or within, IMP PMID:27008886
- mrpl51 (mitochondrial ribosomal protein L51): involved in, ISS; IBA

Genes annotated directly: involved in, IEA (55):
- cpeb3 (cytoplasmic polyadenylation element binding protein 3)
- mrpl47 (mitochondrial ribosomal protein L47)
- rps18 (ribosomal protein S18)
- mrpl32 (mitochondrial ribosomal protein L32)
- mrps18a (mitochondrial ribosomal protein S18A)
- cpeb2 (cytoplasmic polyadenylation element binding protein 2)
- mrpl3 (mitochondrial ribosomal protein L3)
- qrsl1 (glutaminyl-tRNA amidotransferase subunit QRSL1)
- rps28 (ribosomal protein S28)
- nars1 (asparaginyl-tRNA synthetase 1)
- mrps15 (mitochondrial ribosomal protein S15)
- rpl8 (ribosomal protein L8)
- faub (FAU ubiquitin like and ribosomal protein S30 fusion b)
- gdpd4b (glycerophosphodiester phosphodiesterase domain containing 4b)
- rpl19 (ribosomal protein L19)
- si:dkey-54i3.2
- rpl10a (ribosomal protein L10a)
- eprs1 (glutamyl-prolyl-tRNA synthetase 1)
- mrpl37 (mitochondrial ribosomal protein L37)
- mrpl36 (mitochondrial ribosomal protein L36)
- mrpl4 (mitochondrial ribosomal protein L4)
- rpsa (ribosomal protein SA)
- si:dkey-23a17.3
- mrps21 (mitochondrial ribosomal protein S21)
- rpl36a (ribosomal protein L36A)
- mettl17 (methyltransferase like 17)
- rps15a (ribosomal protein S15a)
- si:dkeyp-104f11.4
- mrps10 (mitochondrial ribosomal protein S10)
- mrpl16 (mitochondrial ribosomal protein L16)
- cpeb4a (cytoplasmic polyadenylation element binding protein 4a)
- mrpl34 (mitochondrial ribosomal protein L34)
- mrps23 (mitochondrial ribosomal protein S23)
- mrpl23 (mitochondrial ribosomal protein L23)
- rpl36 (ribosomal protein L36)
- rps8a (ribosomal protein S8a)
- rpl27 (ribosomal protein L27)
- cpeb1b (cytoplasmic polyadenylation element binding protein 1b)
- rps7 (ribosomal protein S7)
- rpl34 (ribosomal protein L34)
- mrpl14 (mitochondrial ribosomal protein L14)
- rps11b (ribosomal protein S11b)
- rpl23 (ribosomal protein L23)
- mrpl49 (mitochondrial ribosomal protein L49)
- mtrf1 (mitochondrial translational release factor 1)
- rpl13 (ribosomal protein L13)
- si:dkey-224k5.13
- qars1 (glutaminyl-tRNA synthetase 1)
- mrpl2 (mitochondrial ribosomal protein L2)
- rpl35 (ribosomal protein L35)
- mrpl15 (mitochondrial ribosomal protein L15)
- rpl18a (ribosomal protein L18a)
- rps21 (ribosomal protein S21)
- cpeb4b (cytoplasmic polyadenylation element binding protein 4b)
- mrpl33 (mitochondrial ribosomal protein L33)

Genes annotated directly: involved in, IBA (6):
eef1a1l1, eef1a1l3, hbs1l, mrpl52, mrpl55, srbd1

Genes annotated directly: involved in, IEA; IBA (7):
rpl10 rps3a mrps12 mrpl12 mrpl24 rps4x mrps7

Further genes annotated to more specific terms (104):
aars2, ufl1, eef1g, sars2, mrpl44, znf598, cars2, eif3k, iars1, mrps35, yars1, dhx29, yars2, eif4e1c, eif2b4, eif5a2, eif3a, dalrd3, gtpbp3, eif3eb, eefsec, denr, sars1, cars1, mars2,
lars1b, eef2a.1, eif3ba, eif4ea, farsa, eif5a, eif3c, hars, secisbp2l, wars1, eif4g2b, slc75a1, nemf, eif3l, gtpbp2b, gfm2, eef2l2, rack1, eif6, gatc, rnf14, gfm1, eif1ad, eif4e2, eif3jb,
gtpbp1, eef1db, tsfm, eif3ha, mars1, eef2b, si:ch211-256m1.8, eif3m, iars2, trip4, mrps34, eif4g1a, ftsj1, mtrfr, etf1b, vars1, ddrgk1, tars3, mtif3, rpl24, mrpl58, eif4a2, pelo, eif3ea, eef1da,
eif4e3, ascc3, eif3d, eif5b, mcts1, eif3i, skic8, cdkal1, aars1, ltn1, zc3h15, eif4g3a, ears2, eif3g, eif4e1b, rplp0, eif3hb, sepsecs, dars2, mtrf1l, wars2, eif2a, rnf25, mrps24, eif2s3,
tars2, eif4e2rs1, eif2b1, eif3f
